Disease: Focal Facial Dermal Dysplasia 4
Species: Homo sapiens
Database: Rat Genome Database disease ontology annotations
Identifier: DOID:9000763
Synonyms: CYP26C1-RELATED CONDITION; FFDD4; FOCAL FACIAL DERMAL DYSPLASIA TYPE IV
Parent terms: is a Focal Facial Dermal Dysplasia
Evidence codes: IAGP association of genotype and phenotype

Genes annotated directly (1):
- CYP26C1 (cytochrome P450 family 26 subfamily C member 1): IAGP from OMIM; IAGP from ClinVar PMID:23161670; IAGP from ClinVar PMID:25741868
